seminiferous tubule degeneration
Rattus norvegicus, Rat Genome Database, Mammalian Phenotype annotations

a retrogressive impairment of function or destruction of the tubules in the testes where spermatogenesis occurs

Identifier: MP:0001154
Synonyms: degeneration of seminiferous tubules
Parent terms: is a abnormal seminiferous tubule morphology

Genes whose perturbation gives this phenotype (1):
- Tp53 (tumor protein p53): PMID:28834365
